GO term: nucleus localization
Species: Aspergillus nidulans FGSC A4
Database: Gene Ontology annotations
Description: Any process in which the nucleus is transported to, and/or maintained in, a specific location within the cell.
Identifier: GO:0051647
Synonyms: cell nucleus localization; establishment and maintenance of nucleus localization; localization of nucleus; nucleus localisation
Parent terms: is a organelle localization
Child terms with annotated genes: nuclear migration (23)
Aspect: biological process
Evidence codes: IGI genetic interaction; IMP mutant phenotype

Genes annotated directly (1):
- apsA (protein apsA): acts upstream of or within, IGI with AspGD:ASPL0000033533 PMID:16105883; IMP PMID:16105883; IMP PMID:7860626

Further genes annotated to more specific terms (22):
ANIA_00253, ANIA_01953, ANIA_02101, ANIA_03062, ANIA_03589, ANIA_04664, ANIA_04917, ANIA_05082, ANIA_05873, ANIA_06323, ANIA_10627, benA, eb1, klpA, nudA, nudC, nudE, nudF, nudG, nudI, tubA, tubB
